# retinal macular dystrophy

Organism: Danio rerio
Source: Alliance of Genome Resources disease annotations
Evidence codes: IEA electronic annotation

A macular degeneration characterized by non-progression or slow progression and drusen-like deposits in varying degrees.

Associated genes (1):
- chst6 (carbohydrate sulfotransferase 6): implicated via orthology, IEA based on Chst5 (Mmu)

Further genes annotated to more specific terms (4):
- clec3bb (C-type lectin domain family 3, member Bb)
- clec3ba (C-type lectin domain family 3, member Ba)
- prom1a (prominin 1a)
- prom1b (prominin 1 b)

Identifier: DOID:0070438
Synonyms: MCDR
Parent terms: is a autosomal dominant disease; is a macular degeneration
Child terms with annotated genes: retinal macular dystrophy 4 (2); retinal macular dystrophy 2 (2)
